GO term: double-strand break repair
Species: Nakaseomyces glabratus CBS 138
Database: Gene Ontology annotations
Description: The repair of double-strand breaks in DNA via homologous and nonhomologous mechanisms to reform a continuous DNA helix.
Identifier: GO:0006302
Parent terms: is a DNA repair
Child terms with annotated genes: double-strand break repair via homologous recombination (12); DNA double-strand break processing (2); double-strand break repair via nonhomologous end joining (2); double-strand break repair via single-strand annealing (2); double-strand break repair involved in meiotic recombination (3)
Aspect: biological process
Evidence codes: IEA electronic annotation

Genes annotated directly: acts upstream of or within, IEA (5):
CAGL0A03256g, CAGL0F01155g, CAGL0H05071g, CAGL0M11220g, RAD50

Further genes annotated to more specific terms (12):
- CAGL0I05544g
- CAGL0J01980g
- CAGL0J06424g
- CAGL0J09526g
- CAGL0K06941g
- CAGL0L00363g
- CAGL0M01958g
- CAGL0M03267g
- CAGL0M10373g
- DMC1 (recombinase DMC1)
- YKU70 (ATP-dependent DNA helicase YKU70)
- YKU80 (ATP-dependent DNA helicase YKU80)
